Organism: Homo sapiens
Source: Enrichr library Jensen COMPARTMENTS
Set type: proteins located in a subcellular compartment
Resource: http://compartments.jensenlab.org/

Genes (280):
TLR4, MIR4500, PSD3, CHRFAM7A, INPP4B, PTPN22, SH2B3, HHIP, EBI3, CXCR3, CCL22, TNFSF14, JRKL, BLK, CTLA4, IL2, PHIP, TAGAP, SNCA, IFNG, STAT4, BLTP1, SOCS3, CSF2, IL1B,
MAFB, IFNA2, IL6R, TGFB1, CARD16, KIAA0319, CD8A, TNF, C3W5P5, STXBP6, JAZF1, CCL13, DGKQ, SOCS6, IRF1, IL6, CDK2AP1, CCR3, MAP4K3, CCL2, KIR3DL1, IL19, CXCL9, STK4, TP73,
PSMB3, CD40, LTB, HSA-MIR-370-3P, AGER, IL23R, IL27, IFI35, UGT2B7, POU2AF1, TNFRSF18, CXCL5, MIOX, NEK4, KLRG1, IFNL1, IL10RB, IL1A, IFNGR2, IL18R1, TPT1, TLR3, SPIB, MYD88, CD68,
FGFBP1, IL6ST, IL17F, FCGR2A, CCRL2, RORC, LAG3, CCL15-CCL14, IL12A, CDK17, CCL4, CXCL1, BTLA, CCL5, CYP2C8, GALNT2, OLIG3, ADGRG4, CXCR2, ENTPD1, IL36A, GOLM1, HLA-G, GALNT12, IL16,
HSA-MIR-9-3P, NADSYN1, CXCL3, CCR7, IL5, ALOX15B, CCR1, TNFSF4, IL9, TLR2, PODN, U6, IL37, UGT1A9, CXCL6, ADAM33, GPR183, FGF3, IL17C, RXRA, GSTCD, CXCR1, IL11, IL17B, CDK18,
IL33, HSA-MIR-183-5P, IFNB1, RPL18, STAT6, CXCL10, HSA-MIR-103A-3P, TAFA2, CADM2, STAT3, EFNB3, TNPO3, ITGAX, TNFAIP3, DEFB105A, BANK1, FAM13A, IRAK1BP1, IL23A, PTPRK, IFNGR1, IL2RB, RABGGTA, ARPC2, CST7,
CCL1, NOS2, IL15, CEBPG, IL1RAPL2, CLEC16A, FOXP3, YIPF3, PXK, CCL19, IL13, LILRB2, LGALS1, PRKCQ, DDX6, CXCR5, IL4R, INPP5J, SPOCK1, MAF, IL4, IL1RN, TXLNA, LTA, IL10RA,
RTCA, IRF8, CLEC7A, IL7R, MIR147B, CXCL14, IL17A, CCL25, SCHIP1, IRF7, TLR7, CCL3, TBX21, CCL17, HSA-MIR-181C-5P, HLX, PLXNB3, OR8D4, KIR3DL2, OASL, DIO3, ALOX12, HSA-MIR-21-5P, S100A8, DNASE1L3,
CD4, INPPL1, MNDA, FAM167A, MIR375, UGT1A8, GTF2IRD1, IL22RA2, ZPBP2, IQCJ-SCHIP1, CFHR1, ACY1, IRF5, TNIP1, SOCS1, DEFB105B, IL18, FHIT, IL12RB1, MT1M, HAVCR2, E2F5, IL12RB2, TLR9, THSD4,
CHRNA7, OR51E1, STAB1, PLD4, TNFSF18, MPHOSPH9, TRIM22, GATA3, IL26, ACOT2, CHAC1, CCL24, DAD1, TREH, HSA-MIR-146A-5P, IFNL3, MMEL1, IL18BP, CXCL13, RGS1, IL31, IL13RA1, IL10, CXCL11, CCT7,
MUC2, IL2RA, IL7, APPL1, IL34, TMEM39A, TYK2, CCL15, CARD18, ZSCAN31, SOCS4, PTDSS1, G6PC2, ZMIZ1, LPP, IFIT2, TNFRSF1A, ENTPD3, CXCL8, SLU7, ADAMTSL1, NFKB1, CD84, TSLP, CXCL2,
STAT1, WDFY4, PSMA4, CDK13, HSA-MIR-223-3P

Gene set: interleukin-35 complex
